Organism: Danio rerio
Source: ZFIN single-gene phenotypes, by affected structure or process
Aspect: biological process

Genes whose perturbation gives this phenotype (11):
- kirrel2 (kirre like nephrin family adhesion molecule 2): (disrupted) WT + MO1-kirrel3l ZDB-PUB-070614-14
- jam2a (junctional adhesion molecule 2a): (disrupted) jam2a<hu3319/hu3319> ZDB-PUB-120105-71; (decreased occurrence) jam2a<hu3319/hu3319> ZDB-PUB-181127-56; (disrupted) WT + MO1-jam2a ZDB-PUB-120105-71
- plekho1b (pleckstrin homology domain containing O1b): (decreased occurrence) WT + MO1-plekho1b ZDB-PUB-120507-4
- rac1a (Rac family small GTPase 1a): (disrupted) WT + MO1-rac1a ZDB-PUB-070614-14
- dock5 (dedicator of cytokinesis 5): (decreased occurrence) WT + MO1-dock5 ZDB-PUB-070806-27; (decreased occurrence) WT + MO2-dock5 ZDB-PUB-070806-27
- crkl (CRK like proto-oncogene, adaptor protein): (decreased occurrence) WT + MO1-crkl ZDB-PUB-070806-27; (decreased occurrence) WT + MO2-crkl ZDB-PUB-070806-27
- mymk: (decreased occurrence) mymk<sq36/sq36> ZDB-PUB-170206-2; (decreased occurrence) nei007Tg + MO2-mymk (AB) ZDB-PUB-191212-37; (decreased occurrence) nei007Tg + MO1-mymk (AB) ZDB-PUB-191212-37; 1 more
- dock1 (dedicator of cytokinesis 1): (decreased occurrence) WT + MO2-dock1 ZDB-PUB-070806-27; (decreased occurrence) WT + MO1-dock1 ZDB-PUB-070806-27
- crk (CRK proto-oncogene, adaptor protein): (decreased occurrence) WT + MO2-crk ZDB-PUB-070806-27
- mymx (myomixer): (disrupted) mymx<zf3023/zf3023> ZDB-PUB-171029-5; (disrupted) mymx<zf3024/zf3024> ZDB-PUB-171029-5
- jam3b (junctional adhesion molecule 3b): (disrupted) WT + MO1-jam3b ZDB-PUB-120105-71; (disrupted) jam3b<sa37/sa37> ZDB-PUB-120105-71; (decreased occurrence) jam3b<sa37/sa37> ZDB-PUB-181127-56

Further genes annotated to more specific terms (1):
- pgam2 (phosphoglycerate mutase 2 (muscle))

Phenotype: myoblast fusion
A process in which non-proliferating myoblasts fuse to existing fibers or to myotubes to form new fibers. A myoblast is a mononucleate cell type that, by fusion with other myoblasts, gives rise to the myotubes that eventually develop into skeletal muscle fibers.
Identifier: GO:0007520
Parent terms: is a syncytium formation by cell-cell fusion; part of myotube differentiation
Child terms with annotated genes: myoblast fusion involved in skeletal muscle regeneration (1)
